Organism: Homo sapiens
Source: ChEA3 tissue library, cervix
Content: genes co-expressed with the factor in samples of this tissue

Co-expressed genes (300):
KDM5A, SCAI, ATM, ZNF780A, B4GALNT2, ZNF37BP, VPS13B, CEP295, EFHC1, TRPM7, USP34, INTU, NXNL2, TIGD1, TUT4, TRAPPC3L, EIF3FP1, CLN5, SMAD2, SHPRH, CCDC144BP, MON2, ZBED6, RANBP17, AVL9,
NUDT13, CCDC122, RALGAPA1, TCTN1, SYNE2, FGF13, ENTPD4, RGPD8, BIRC6, SRD5A1, ANKRD36, FBXL20, PIK3C2A, VPS13A, OPHN1, SPG11, RP11-203I2.2, APOL4, CPLANE1, MEGF11, CLASP2, VPS13D, RIF1, SCAF11, ALMS1,
S100PBP, ANKRD36C, ZDBF2, LDHAL6CP, AKAP9, WDR11, RP11-75A9.3, KMT2C, CYB5R5, ERCC6L2, SPICE1, CFAP69, PCNX1, TAS2R4, ERVW-1, TAS2R18P, HERC2P9, REV3L, YAF2, PDE10A, SMCHD1, FNTA, DDHD1, DDX18P1, MGA,
SREK1, DOCK5, CCDC144A, ZNF471, CHD6, MED17, UBR2, PRKDC, NFX1, NOPCHAP1, RPAP2, ASH1L, RP11-532F6.2, MDN1, ZNF562, SMG1P3, UNC80, ERVFRD-1, HELLS, MPHOSPH9, SECISBP2, CCDC14, HMGB3P21, VPS13C, SMG1,
CCDC169, BLTP1, RP11-646I6.3, FAM228B, DMTF1, CEP192, ZDHHC17, ORC4, RP11-1070B7.3, MRE11, UBR5, POLQ, OR13K1P, WASH5P, TAS2R31, ZNF445, RP11-420K10.1, ESYT3, LTO1, TOR1AIP2, POU5F2, NF1, RP11-453N18.1, KNTC1, RP11-1264N5.1,
TAS2R30, SPIN3, ATP10B, ZNF451, TUBB4BP2, AGO3, RP11-177N22.2, GADL1, CHD9, PHF3, TMC2, VPS8, TNPO1P1, ARID2, CDC42P1, ATR, NR2C2, BMPR1A, SMIM18, TAS2R19, UGGT2, POTEC, PLD1, SMG1P4, EPPIN,
GAPDHP39, PSMD10P1, ZNF84, MTO1, OTULIN, RP11-343C2.10, RP11-420B22.2, RBM15, UBR1, GPR22, SFT2D2, CEP350, SRSF10, GK5, RP11-124L9.2, WDR27, AC069063.2, RP11-176H8.1, ZNF7, HMGB3P14, RP11-173G21.1, AC002543.2, RP11-475E11.2, RP11-345I18.4, DNAJC10,
RNF138P1, POLR2J2, TTC14, AL356585.1, AL356585.2, BTAF1, MTHFD1P1, PLEKHG1, MACF1, RP11-578F21.1, HECTD2, BLOC1S6, TAS2R3, GDAP2, NPHP3, NME9, SARM1, C1GALT1P1, CCDC127, PHF20L1, MPDZ, AC005042.2, MARCHF6, TECRL, BRWD1,
RP11-123N4.4, SLC25A16, HIF1AN, MAB21L3, MLH3, HSPA8P19, PUS7L, RP11-124L9.1, RP11-603K19.1, RP11-506H20.2, PCM1, ALG10B, XRRA1, RP11-2H8.4, UBR4, ZNF621, KIAA0825, NANOGP1, DOP1A, THADA, FAM227A, EDRF1, FRK, SFXN2, SMG1P5,
CHD2, RP11-214J9.1, INVS, MTND1P6, C12orf76, RP11-445J14.1, ANKRD10, CHD1, TMEM182, PLEKHA1, INSYN2A, TAS2R15P, POLA1, REV1, UTRN, TMEM45A, VWDE, SETX, B3GAT1, UBN2, FANCB, CEP68, ENOSF1, C17orf78, NAA25,
SETD2, ZNF655, RIMKLB, N4BP2L2, RBM28, TMEM192, RPL7L1P2, TAF1D, CCT6A3P, RCOR3, ZNF195, RP1-315G1.1, ZBTB37, SHC4, AHSA2P, DCAF13P2, CCNJP2, HERC1, TBC1D8, DZIP1L, PCDHA4, TBC1D31, GPR135, MIPOL1, TMEM161B,
SMG1P1, CREBZF, PANK2, AP004289.1, RBM22P4, HERC2P3, NRDE2, RP11-56B16.1, MORC4, RYKP1, DRC2, HSPBAP1, C2CD3, RANBP2, RHEBP3, IRGQ, RBM39, BPTF, HPS4, RP11-107K17.2, PPM1L, GAPDHP42, NHLRC2, RNF213, LARP4P

Transcription factor: ZNF224 (zinc finger protein 224)
